Allylamine
Homo sapiens, Harmonizome dataset CTD Gene-Chemical Interactions

Link: http://ctdbase.org/detail.go?type=chem&acc=D000499
Set type: chemical
Association: gene-chemical associations by manual literature curation
Measurement: association by literature curation

Genes (13):
ITGA7, SPP1, CDKN1B, GSTA4, MAPK1, CDKN1A, TPM1, ITGA4, FABP3, AOC3, TNNI3, MAPK3, ITGA1
